# stearic acid binding

Organism: Gallus gallus
Source: Gene Ontology annotations
Aspect: molecular function
Evidence codes: IDA direct assay

Binding to stearic acid, the 18-carbon saturated fatty acid octadecanoic acid.

Genes annotated directly (1):
- EXFABP (extracellular fatty acid-binding protein): enables, IDA PMID:12479589; IDA PMID:8702740

Identifier: GO:0070540
Parent terms: is a long-chain fatty acid binding
